Phase II - Conjugation of compounds
Rattus norvegicus, Reactome, Enrichment Map gene sets

Identifier: R-RNO-156580.1
Note: members projected from human orthologs

Genes (92):
Abhd10, Abhd14b, AC097845.1, Acsm2, Acsm4, Acsm5, Ahcy, Akr1a1, As3mt, Bpnt1, Bpnt2, Chac1, Chac2, Cndp2, Comt, Cyp1a2, Esd, Gclc, Gclm, Ggct, Ggt1, Ggt5, Ggt6, Ggt7, Glyat,
Glyatl3, Gss, Gsta1, Gsta2, Gsta3, Gsta5, Gsta6, Gstk1, Gstm1, Gstm2, Gstm3, Gstm4, Gstm5, Gstm7, Gsto1, Gsto2, Gstp1, Gstt1, Gstt2, Gstz1, Hpgds, Mat1a, Mat2a, Mat2b, Mgst1,
Mgst2, Mgst3, Mtr, Nat1, Nat2, Nat3, Nnmt, Oplah, Podxl2, Slc35d1, Sult1a1, Sult1b1, Sult1c2, Sult1e1, Sult2a1, Sult2a2, Sult2a6, Sult2b1, Sult4a1, Sult6b1, Tpmt, Tpst1, Tpst2, Ugdh, Ugp2,
Ugt1a1, Ugt1a2, Ugt1a3, Ugt1a5, Ugt1a6, Ugt1a7, Ugt1a8, Ugt2a1, Ugt2b, Ugt2b1, Ugt2b15, Ugt2b17, Ugt2b34l1, Ugt2b37, Ugt2b7, Ugt3a1, Uxs1
